Organism: Homo sapiens
Source: Rat Genome Database disease ontology annotations
Evidence codes: IAGP association of genotype and phenotype

Genes annotated directly (1):
- HARS2 (histidyl-tRNA synthetase 2, mitochondrial): IAGP from ClinVar; IAGP from OMIM; IAGP from ClinVar PMID:16199547; 5 more

Disease: Perrault syndrome 2
A Perrault syndrome that is characterized by sensorineural deafness in both males and females that has material basis in compound heterozygous mutation in the HARS2 gene on chromosome 5q31.
Identifier: DOID:0061117
Synonyms: PRLTS2
Parent terms: is a Perrault syndrome
